# TPD52L1

Organism: Homo sapiens
Source: Harmonizome dataset Pathway Commons Protein-Protein Interactions
Set type: interacting protein
Association: protein-protein associations from low-throughput or high-throughput protein-protein interaction data
Measurement: association by data aggregation

tumor protein D52-like 1. This gene encodes a member of the tumor protein D52 (TPD52) family. The encoded protein contains a coiled-coil domain and may form homo- or hetero-dimer with TPD52 family members. The protein is reported to be involved in cell proliferation and calcium signaling. It also interacts with the mitogen-activated protein kinase kinase kinase 5 (MAP3K5/ASK1) and positively regulates MAP3K5-induced apoptosis. Multiple alternatively spliced transcript variants have been observed, but the full-length nature of some variants has not yet been determined. [provided by RefSeq, Jul 2008] (NCBI Entrez Gene Database, 7164)

Genes (154):
ABL2, ABLIM1, AGAP3, AMPD2, ARAF, ARHGEF2, BAD, BAIAP2, BLTP3B, BRAF, CAMKK1, CBL, CCDC6, CDC25C, CDC42EP1, CDK16, CDK17, CDK18, CEP170, CEP170B, CLASP1, CLASP2, CLTA, CLTC, CRTC2,
CRTC3, CYFIP2, CYLD, DDX6, DENND1A, DENND4A, DENND4C, DMTN, DNAJC6, DOCK11, EDC3, EIF3J, EIF4E2, EPB41L3, EXO1, FOXO3, GAPVD1, GARRE1, GIGYF1, GIGYF2, GPR135, GRIP1, HDAC1, HDAC4, HDAC5,
HDAC7, HGS, HSPA8, IRS2, IRS4, KIAA0930, KIAA1671, KIF1B, KIF1C, KLC2, KLC4, KSR1, LARP1, LIMA1, LMO7, LUZP1, MAL2, MAP2K1, MAP2K2, MAP3K2, MAP3K5, MARK1, MARK2, MARK3, MAST2,
MTMR12, MTREX, NADK, NAV1, NCKAP1, NCKIPSD, NELFA, NELFB, NF1, PAK4, PAK6, PARP8, PFKFB2, PHLDB2, PI4KB, PIK3C2A, PKP2, PLEKHA5, PLEKHA7, PPFIA1, PPFIBP1, PPM1H, PPP2R5D, PTPN13, PTPN14,
PUM1, R3HDM1, R3HDM2, RAB11FIP1, RAB11FIP2, RAF1, RALGPS2, RAPGEF6, RASAL2, REEP4, RICTOR, RTKN, SACK1B, SAMD4A, SAMD4B, SFN, SH3PXD2A, SH3RF1, SH3RF3, SHKBP1, SHROOM3, SIPA1L3, SORBS1, SORBS2, SRGAP2,
STAM, STK3, TANC2, TBC1D1, TBC1D22A, TBC1D22B, TBC1D4, TBC1D5, TP53BP2, TPD52, TPD52L2, TPD52L3, TRIM32, TSC2, TTC28, USP54, USP8, VIPAS39, VPS33B, WNK1, YAE1, YWHAB, YWHAE, YWHAG, YWHAH,
YWHAQ, YWHAZ, ZCCHC8, ZFP36L2

Link: http://www.ncbi.nlm.nih.gov/gene/7164
